SND1
Homo sapiens, miEAA, miRTarBase mature

microRNAs (30):
- hsa-miR-1470
- hsa-miR-16-5p
- hsa-miR-184
- hsa-miR-198
- hsa-miR-26b-5p
- hsa-miR-361-5p
- hsa-miR-3667-3p
- hsa-miR-4270
- hsa-miR-4434
- hsa-miR-4441
- hsa-miR-4469
- hsa-miR-4516
- hsa-miR-4667-3p
- hsa-miR-4685-5p
- hsa-miR-4691-5p
- hsa-miR-5009-3p
- hsa-miR-5703
- hsa-miR-6734-3p
- hsa-miR-6749-3p
- hsa-miR-6754-5p
- hsa-miR-6756-3p
- hsa-miR-6760-5p
- hsa-miR-6770-5p
- hsa-miR-6792-3p
- hsa-miR-6837-5p
- hsa-miR-6845-3p
- hsa-miR-6878-5p
- hsa-miR-7113-5p
- hsa-miR-877-3p
- hsa-miR-93-5p
